Transcription factor: NPAS3 (neuronal PAS domain protein 3)
Species: Homo sapiens
Database: ChEA3 tissue library, ovary
Content: genes co-expressed with the factor in samples of this tissue

Co-expressed genes (300):
MEIS1, ABCG1, ZSWIM4, LCNL1, ZSCAN25, ZNF335, PLXNA3, ANKRD20A11P, PRIMA1, EFEMP2, WNK2, PFKL, RP11-452G18.1, ZNF513, MGAT3, EMC10, SLC12A7, ZNF568, AC079112.1, UCK1, PNCK, PTPRU, RBBP8NL, ISM1, FREY1,
GAS1, SLC2A11, PIGL, SNX21, NFIX, CLDN3, CPXM2, DTX2P1, WNT4, PLEKHF1, DMPK, AGAP1, ZIC1, CICP14, P4HTM, EPS8L1, MLC1, PALM3, COL6A2, SDK2, UNC5B, PLXNB1, CACNA2D2, ANKRD11, DSPP,
RIPOR3, CACNA1B, CTB-10G5.1, MUC5B, MROH1, FZD10, CHST1, LAMA5, TNFRSF25, CD164L2, VN2R17P, ESPN, GGTLC5P, SPDYE14, RP4-659I19.1, PRDM15, LRPAP1, WBP2NL, TUBAP4, ZNF875, RP11-103C3.2, GID4, RP1-196A12.1, FSCN2, RP11-96J19.4,
SLC26A1, FBLN5, FAM120A2P, MN1, IL4I1, COL6A1, TCHH, KCNJ12, GPR18, CELSR1, ANKRD65, PRDM16, CNN2P4, RBM38, ZNF707, SUSD2, OR7E100P, SPTBN2, UTP3, RP6-191P20.3, SH3TC1, MEGF6, JAG2, ANO9, SDCBP2P1,
LFNG, ZBTB42, RP11-511I11.1, CLIP3, DNAJC5, RFX1, TIMM29, RPTOR, OSBPL2, TRIM46, KCNT1, ANP32CP, MYOM3, GGTLC2, MOV10, PASK, AQP12B, LRP3, ADRA2C, FGFRL1, WDR91, ADAM8, LCN8, ITGB4, VWA1,
SPOPL, MX2, MIB2, SNED1, NAALADL1, FNTB, BRD4, SETD1B, INF2, ABCA2, COL8A2, FAM8A4P, SSH3, ATN1, CEP112, CRIPAK, PLXNA1, ANAPC5, ZNF316, PTGER1, CCNJ, AKT1, METTL13, PGGHG, CH507-9B2.1,
FLG, EIF3FP1, RUNX3, COX8C, LLGL1, NUTM2F, MRI1, WFDC2, MCF2L, NECTIN4, CC2D1A, P2RY2, ADGRL1, RTEL1-TNFRSF6B, SRGAP3, IDUA, CSAD, FCGBP, CASZ1, ST14, TMEM39B, AHDC1, PCDHA12, PRKCZ, ARVCF,
ESPNP, MGRN1, ZBTB7C, ESCO1, CTD-2192J16.24, PTPN23, SYS1, EYA2, RP1-283E3.4, MOB2, GABRE, CT45A7, VWF, SLC45A4, PIGM, NANOGP2, WDR6, RASSF10, DIPK1C, TESK1, SLC27A3, ACACB, GAPDHP49, PLEKHG5, H2AC18,
ABHD16B, SLC39A6, ZNF761, LIMS2, PPP1R13B, LRFN1, WWP2, TRRAP, DRC4, SBNO2, AC136352.3, TCEA2, LMX1B, ARHGEF17, SLC34A3, FOXK1, SLC6A10P, ISLR, TNK2, COMP, GTF2IRD1, ZBTB45P1, KIAA1217, RP11-114M1.3, LRFN3,
YJU2B, ELOA3P, H4C14, ABCF3, RP1-21O18.3, DIP2A, ADAMTSL2, NOXA1, OBSCN, CACFD1, RASA4, MEX3A, LTC4S, FGD5, TSPEAR, ITPKB, ALG12, SYS1-DBNDD2, CHFR, IRF2BPL, TPO, CBFA2T2, AC127070.1, SCARF2, GGT3P,
OVOL3, INSR, WIPI2, THY1, WFS1, IGF2, NCOR2, SZT2, SYCE1, AC009237.8, CFAP157, ZBTB46, CYP26C1, TPPP, RILPL1, RGMA, NOTCH3, SACK1F, SIPA1L3, DOK7, ZNF621, NTN3, H4C16, TMEM8B, APCDD1,
UVSSA, RP11-582E3.4, AVPR2, TRPM5, INTS1, GZMB, RP5-1100E15.4, VWA2, TMC5, MTND2P8, DENND4B, LRRC18, ARFRP1, VWCE, SLC6A8, TMEM150B, UBAP1L, XXCOS-LUCA11.5, GATD3, EXD3, LEF1, TIMELESS, TSC2, ATP9A, AC090945.1
